CPSF3 (Homo sapiens): relations recorded in curated interaction databases

CPSF3 interacts with ABCE1 (BioGRID) [PMID 25659154]; AHCY (IntAct) [PMID 28877994]; AICDA (BioGRID) [PMID 23277564]; ATG16L1 (BioGRID) [PMID 30196744]; AURKA (BioGRID) [PMID 32989298]; BAG2 (IntAct/BioGRID) [PMID 24981860]; BARD1 (BioGRID) [PMID 22990118]; BIRC3 (BioGRID) [PMID 30948266]; BRD4 (BioGRID) [PMID 32416067]; CAPRIN1 (BioGRID) [PMID 35831314]; CCNF (BioGRID) [PMID 36114006]; CDC34 (BioGRID) [PMID 29564676]; CDC5L (IntAct/BioGRID) [PMID 20467437]; CDC73 (IntAct/DIP/BioGRID) [PMID 19136632]; CFTR (IntAct) [PMID 36012204]; CLP1 (HPRD) [PMID 11060040]; COPS5 (BioGRID) [PMID 31950832]; CPSF1 (IntAct/DIP/BioGRID/HPRD) [PMID 10669729, 19136632, 22939629, 24981860, 26344197, 26496610 and 3 more]; CPSF2 (IntAct/DIP/BioGRID/HPRD) [PMID 10669729, 18288197, 18688255, 19136632, 22939629, 24981860 and 5 more]; CPSF4 (IntAct/DIP/BioGRID) [PMID 19136632, 24981860, 26496610, 28514442, 33961781, 35177536 and 1 more]; CPSF4L (IntAct/BioGRID) [PMID 28514442, 33961781]; CPSF6 (BioGRID) [PMID 35271311, 35831314]; CPSF7 (BioGRID) [PMID 35831314]; CSNK1A1 (BioGRID) [PMID 35831314]; CSTF1 (IntAct/BioGRID/HPRD) [PMID 10669729, 26496610, 35831314].
CPSF3 interacts with CSTF2 (IntAct/DIP/BioGRID/HPRD) [PMID 10669729, 18288197, 18688255, 19136632, 24981860, 26496610]; CSTF2T (IntAct/BioGRID) [PMID 26496610]; CSTF3 (IntAct/DIP/BioGRID/HPRD) [PMID 10669729, 19136632, 26496610]; CTPS1 (BioGRID) [PMID 35831314]; CTR9 (DIP) [PMID 19136632]; CTTN (IntAct) [PMID 28877994]; DDRGK1 (BioGRID) [PMID 32807901]; DDX23 (BioGRID) [PMID 26344197]; DDX41 (IntAct) [PMID 25920683]; DHX16 (BioGRID) [PMID 35831314]; DNAAF2 (IntAct/BioGRID) [PMID 24981860]; DOT1L (BioGRID) [PMID 35850772]; EMC1 (BioGRID) [PMID 27342126]; EP300 (BioGRID) [PMID 33742100]; ESR2 (BioGRID) [PMID 29509190]; FAM107A (BioGRID) [PMID 28604741]; FAS (BioGRID) [PMID 34917906]; FBXW7 (BioGRID) [PMID 25720964]; FIP1L1 (IntAct/DIP/BioGRID) [PMID 14749727, 19136632, 22939629, 24981860, 26496610, 35177536 and 1 more]; FZR1 (BioGRID) [PMID 33306668]; G3BP1 (BioGRID) [PMID 26777405]; GLDC (BioGRID) [PMID 34244482]; GSTK1 (IntAct) [PMID 17353931]; H4C1 (BioGRID) [PMID 30804502]; H4C11 (BioGRID) [PMID 30804502].
CPSF3 interacts with H4C12 (BioGRID) [PMID 30804502]; H4C13 (BioGRID) [PMID 30804502]; H4C14 (BioGRID) [PMID 30804502]; H4C15 (BioGRID) [PMID 30804502]; H4C16 (BioGRID) [PMID 30804502]; H4C2 (BioGRID) [PMID 30804502]; H4C3 (BioGRID) [PMID 30804502]; H4C4 (BioGRID) [PMID 30804502]; H4C5 (BioGRID) [PMID 30804502]; H4C6 (BioGRID) [PMID 30804502]; H4C8 (BioGRID) [PMID 30804502]; H4C9 (BioGRID) [PMID 30804502]; HSCB (IntAct/BioGRID) [PMID 28380382]; HSPA8 (BioGRID) [PMID 32687490]; HSPB1 (IntAct/BioGRID) [PMID 25277244]; HTT (IntAct) [PMID 32814053]; HULC (BioGRID) [PMID 32572027]; IMPDH2 (BioGRID) [PMID 34079125]; IRF7 (BioGRID) [PMID 35792897]; ISY1 (BioGRID) [PMID 26344197]; JUN (IntAct) [PMID 25609649]; KDM1B (IntAct/BioGRID) [PMID 26496610]; KIF14 (BioGRID) [PMID 31586073]; KIF21B (IntAct/BioGRID) [PMID 26496610]; LEO1 (DIP) [PMID 19136632].
CPSF3 interacts with LIMA1 (BioGRID) [PMID 35831314]; LIN28A (IntAct) [PMID 34816099]; LMO1 (BioGRID) [PMID 33961781]; LRRC41 (IntAct/BioGRID) [PMID 26496610]; MARK3 (IntAct/BioGRID) [PMID 26496610]; MDC1 (BioGRID) [PMID 22990118]; MED4 (IntAct/BioGRID) [PMID 25281560]; MEN1 (BioGRID) [PMID 35850772]; MIR19A (BioGRID) [PMID 28431233]; MIR19B1 (BioGRID) [PMID 28431233]; MIR92A2 (BioGRID) [PMID 28431233]; MMGT1 (BioGRID) [PMID 27342126]; MRE11 (BioGRID) [PMID 35831314]; MYC (BioGRID) [PMID 29467282, 35013218, 36424410]; MYCN (BioGRID) [PMID 35013218]; NAA40 (BioGRID) [PMID 33916271]; NAPA (IntAct) [PMID 28877994]; NAPG (IntAct) [PMID 28877994]; NCBP3 (IntAct) [PMID 32960270]; NOP53 (IntAct/BioGRID) [PMID 24981860]; NPM1 (IntAct/BioGRID) [PMID 21822216]; NR2C2 (BioGRID) [PMID 30463901]; NTRK1 (BioGRID) [PMID 25921289]; NUDT21 (BioGRID) [PMID 35831314]; NUPR1 (BioGRID) [PMID 32780723].
CPSF3 interacts with NXF1 (BioGRID) [PMID 22658674]; P3H1 (IntAct/BioGRID) [PMID 26496610]; P4HA1 (IntAct/BioGRID) [PMID 26496610, 33961781]; P4HA2 (IntAct/BioGRID) [PMID 26496610]; P4HB (IntAct/BioGRID) [PMID 26496610]; PAF1 (DIP) [PMID 19136632]; PAFAH1B1 (BioGRID) [PMID 34079125]; PAPOLA (IntAct/DIP/HPRD) [PMID 8302877, 18288197]; PAXIP1 (BioGRID) [PMID 22990118]; PCBP2 (IntAct) [PMID 21623344]; PCF11 (BioGRID) [PMID 35831314]; PHGDH (IntAct) [PMID 28877994]; PIP5K1A (DIP) [PMID 18288197]; PKN3 (IntAct/BioGRID) [PMID 26496610]; PLD6 (BioGRID) [PMID 35007762]; PLEKHA4 (BioGRID) [PMID 31091453]; PLEKHA7 (IntAct) [PMID 28877994]; POLR1E (BioGRID) [PMID 22939629]; POLR2A (BioGRID/HPRD) [PMID 9002523, 10454562]; PPIB (IntAct/BioGRID) [PMID 30021884]; PRKCB (IntAct/BioGRID) [PMID 31980649]; PRKN (BioGRID) [PMID 35256949]; PTBP1 (BioGRID) [PMID 35831314]; RAB11A (BioGRID) [PMID 37232246]; RAD18 (BioGRID) [PMID 31076518].
CPSF3 interacts with RARA (BioGRID) [PMID 21822216]; RBBP6 (IntAct/BioGRID) [PMID 35177536]; RBM14 (BioGRID) [PMID 35271311]; RBM39 (BioGRID) [PMID 28302793]; RNF31 (BioGRID) [PMID 27545878]; RNPS1 (BioGRID) [PMID 33961781]; RPN1 (IntAct) [PMID 28877994]; RPRD1B (IntAct) [PMID 28877994]; RPSA (IntAct) [PMID 28877994]; RRBP1 (IntAct) [PMID 28877994]; RSPRY1 (IntAct) [PMID 28877994]; RUNX1 (BioGRID) [PMID 28533407]; SAFB (IntAct) [PMID 28877994]; SDC4 (IntAct) [PMID 28877994]; SEC13 (IntAct) [PMID 28877994]; SEC23A (IntAct) [PMID 28877994]; SEC23B (IntAct) [PMID 28877994]; SEC24C (IntAct) [PMID 28877994]; SEH1L (IntAct) [PMID 28877994]; SEMA7A (IntAct) [PMID 28877994]; SEPHS1 (IntAct) [PMID 28877994]; SEPTIN2 (IntAct) [PMID 28877994]; SEPTIN7 (IntAct) [PMID 28877994]; SERPINH1 (IntAct) [PMID 28877994]; SET (IntAct) [PMID 28877994].
CPSF3 interacts with SETD1A (IntAct) [PMID 28877994]; SF1 (IntAct) [PMID 28877994]; SFPQ (IntAct) [PMID 28877994]; SGF29 (IntAct) [PMID 28877994]; SGTA (IntAct) [PMID 28877994]; SH3GL1 (IntAct) [PMID 28877994]; SH3KBP1 (IntAct) [PMID 28877994]; SHKBP1 (IntAct) [PMID 28877994]; SIPA1L3 (IntAct) [PMID 28877994]; SIRT7 (BioGRID) [PMID 22586326]; SLBP (IntAct/BioGRID) [PMID 27203182, 28877994]; SMARCAD1 (BioGRID) [PMID 21549307]; SMN1 (IntAct) [PMID 28877994]; SMN2 (IntAct) [PMID 28877994]; SMTN (IntAct) [PMID 28877994]; SNRNP70 (IntAct/BioGRID) [PMID 28877994, 29802200]; SNW1 (IntAct/BioGRID) [PMID 20467437, 28877994]; SNX9 (IntAct) [PMID 28877994]; SORBS1 (IntAct) [PMID 28877994]; SORBS2 (IntAct) [PMID 28877994]; SPINT1 (IntAct) [PMID 28877994]; SPRTN (BioGRID) [PMID 33567341]; SPTAN1 (IntAct) [PMID 28877994]; SPTBN1 (IntAct) [PMID 28877994]; SQSTM1 (IntAct) [PMID 28877994].
CPSF3 interacts with SRC (IntAct) [PMID 28877994]; SRRM2 (IntAct) [PMID 28877994]; SRRT (IntAct) [PMID 28877994]; SSR1 (IntAct) [PMID 28877994]; SSU72 (IntAct/BioGRID) [PMID 27880917]; STAU1 (BioGRID) [PMID 30948266]; STIP1 (BioGRID) [PMID 33239621]; STOML2 (IntAct) [PMID 28877994]; STON2 (IntAct) [PMID 28877994]; STUB1 (IntAct/BioGRID) [PMID 24981860]; SYMPK (IntAct/DIP/BioGRID/HPRD) [PMID 10669729, 18288197, 18688255, 19136632, 24981860, 26344197 and 3 more]; TAX1BP1 (BioGRID) [PMID 33545068]; TBP (BioGRID) [PMID 9311784]; TIPARP (BioGRID) [PMID 35439318]; TJP1 (BioGRID) [PMID 35831314]; TNIP2 (BioGRID) [PMID 27609421]; TRIM67 (BioGRID) [PMID 36215168]; TUT1 (IntAct/DIP/BioGRID) [PMID 18288197, 21102410]; U2AF2 (BioGRID) [PMID 35831314]; UBE2A (BioGRID) [PMID 28031328]; UBE3D (IntAct/BioGRID) [PMID 24981860, 26496610, 28514442, 33961781]; UFL1 (BioGRID) [PMID 32807901]; WDR33 (IntAct/BioGRID) [PMID 22939629, 24981860, 26344197, 26496610, 35177536]; WWOX (IntAct/BioGRID) [PMID 16055720, 24550385]; WWP2 (BioGRID) [PMID 31048545].
CPSF3 interacts with YWHAG (HPRD) [PMID 15324660]; ZDHHC5 (IntAct) [PMID 31402609]; ZRANB1 (BioGRID) [PMID 35944360].
CPSF3 is affected by zinc(2+) (IntAct) [PMID 14681455, 23071092, 29208711, 29358758, 32029631, 33122294 and 2 more].
CPSF3 is in a complex with CAPRIN1 (CORUM) [PMID 11060040]; CLP1 (CORUM) [PMID 11060040]; CPSF1 (IntAct/CORUM) [PMID 10669729, 14681455, 14749727, 29208711, 29358758, 33122294 and 1 more]; CPSF2 (IntAct/CORUM) [PMID 10669729, 14681455, 14749727, 23071092, 29208711, 29358758 and 4 more]; CPSF4 (IntAct/CORUM) [PMID 14681455, 14749727, 29208711, 29358758, 33122294, 35177536]; CPSF6 (CORUM) [PMID 11060040]; CPSF7 (CORUM) [PMID 11060040]; CSTF1 (CORUM) [PMID 10669729]; CSTF2 (IntAct/CORUM) [PMID 10669729, 14681455, 23071092, 32029631, 34230059]; CSTF3 (CORUM) [PMID 10669729]; DHX16 (CORUM) [PMID 11060040]; ERCC3 (CORUM) [PMID 11060040]; FIP1L1 (IntAct/CORUM) [PMID 14681455, 14749727, 29208711, 29358758, 33122294, 35177536]; GTF2H4 (CORUM) [PMID 11060040]; MRE11 (CORUM) [PMID 11060040]; NUDT21 (CORUM) [PMID 11060040]; PCF11 (CORUM) [PMID 11060040]; PTBP1 (CORUM) [PMID 11060040]; SFPQ (CORUM) [PMID 11060040]; SYMPK (IntAct/CORUM) [PMID 10669729, 14681455, 23071092, 29208711, 29358758, 32029631 and 3 more]; TJP1 (CORUM) [PMID 11060040]; U2AF1 (CORUM) [PMID 11060040]; U2AF2 (CORUM) [PMID 11060040]; WDR33 (IntAct) [PMID 14681455, 29208711, 29358758, 33122294, 35177536].